RGS7
Homo sapiens, Harmonizome dataset Pathway Commons Protein-Protein Interactions

regulator of G-protein signaling 7.  (NCBI Entrez Gene Database, 6000)

Link: http://www.ncbi.nlm.nih.gov/gene/6000
Set type: interacting protein
Association: protein-protein associations from low-throughput or high-throughput protein-protein interaction data
Measurement: association by data aggregation

Genes (95):
GNA14 CILK1 CTNNB1 ALG3 GNAI2 LARP7 GNA11 GTF3C2 DKC1 CTNND1 MCM4 DDX3X XRN2 PLCG1 HACD3 STT3B ZC3H18 BCLAF1 SNTB2 IQSEC1 PRPF3 MATR3 JUP ARHGEF7 ABLIM3
LAD1 WDR43 PKP2 EXOSC9 MCM2 GNAZ NOP56 NOP2 ZNF185 GNAO1 USP39 YWHAQ PKD1 MIOS PRKCA DDX51 PKP3 RSRC2 LMNB1 RBM39 GNB5 GFPT1 GNAI3 SIPA1L1 THRAP3
LMNB2 HSP90AB1 ST6GAL2 CRK FIP1L1 LZTS2 AHNAK MCM7 GNAQ LSR MSX1 UTP18 DYRK1B LYN CCT5 DDX21 CTTN LIMA1 DTX3L SDAD1 MCM6 BUD13 NUP88 SNAPIN MARVELD2
FOS GNA15 CAMK2G ILF3 ADD3 PPP1R12A RBM14 GNAI1 PPAN YWHAB JCAD CTNNA1 PRKCD LMNA PLEC HSP90AA1 SNW1 TTC7A MYO1C ARHGEF6
